Organism: Homo sapiens
Source: ChIP-Atlas target genes
Method: ChIP-seq peaks within 1 kb of the transcription start site, averaged over public experiments; at most 1,000 genes are listed

Genes ranked by mean peak score (1000):
TUBB4B, LRCH4, FBXO24, STIP1, SPATC1L, SP2, ATP5F1B, ALKBH7, DNM2, HNRNPC, EIF4A1, EIF2AK3, P4HB, RFX1, KHSRP, ZBTB4, POLR2A, PRRC2B, CIC, OSBP, MAF1, KDM4B, TEPSIN, NDUFAF8, SLC25A25,
NAIF1, H3-3B, ZSWIM3, ACOT8, H2BC12, H2AC12, YJU2, TRAF7, ENSA, G3BP1, H4C15, H4C14, NLK, ZNF687, TRAF2, H2AZ2, H4C3, H4C12, PPIA, CENPA, CALR, SPAG7, FLAD1, HNRNPA1, CBX5,
H2AX, JPT1, EVI5L, RPLP0, ARID4A, MPND, CIRBP, COQ8A, FTL, ZNF654, CGGBP1, CNOT3, TOM1L2, DRC3, MKNK2, SLX1B, SLX1A, BOLA2B, BOLA2, RAB5B, KANSL2, ABCB8, PRADC1, CCT7, DCXR,
SP1, H1-2, EIF1, DDX19B, AARS1, MTRNR2L2, KAT7, TMEM160, ZNF564, RPLP1, MTRNR2L8, RAB11B, H2BC11, H2AC11, OGDH, TOP2A, RPL18A, PROSER3, HSPB6, TNRC6B, ZNF143, BOLA2-SMG1P6, CAMTA1, H2AC19, H2AC18,
TOM1, DOLPP1, SRSF7, SFPQ, PABPC4, CNOT1, HSPA5, KAT6B, RSRP1, ANKHD1-EIF4EBP3, ANKHD1, PTBP1, HNRNPAB, GADD45B, ID2, GBF1, PRMT1, ZNF574, RBM14-RBM4, RBM14, TSACC, CCT3, NARF, RAB3A, EIF4G2,
TOB1, HNRNPL, E2F4, KATNB1, MTMR12, EEF1A1, ZBTB3, GOT1, S100A13, CHTOP, TMEM94, ZFYVE21, XRCC3, ZNF77, RPL17-C18orf32, RPL17, CYTH2, ANP32E, ACTB, ZSWIM1, ITFG2, STT3A, VCP, RPS27, KCNAB2,
RPL3, KMT5C, GPR108, H2BC8, H2AC8, ING1, SLC3A2, B2M, RPL13A, ACAP2, IFRD1, FAAP24, CEP89, RBM27, ATP5MC1, GLRX5, UBE2S, SRGAP2, RUMY1, ANKRD54, PRKACA, UBE2C, MPV17L2, MRPS18B, WDR74,
RUMY3, PWWP2A, POC5, HDGFL2, SETD5, BMF, HYCC1, ABHD2, IBA57, H4C5, NFATC2IP, YBX1, ODC1, PDXP, H3C3, BMAL1, IER5, MAT2A, DAZAP2, BTG1, CYCS, SRSF2, MFSD11, SARNP, ORMDL2,
VAMP1, ACTL6A, ANKRD39, YIF1A, POLR2J3, PCNX3, ZBTB37, DCAF7, RCC1, FBH1, ANKRD16, GET4, TRIM28, TUBA1B, PABPN1, PPP2R5A, MANF, H2BC21, H2AC20, METTL25B, ISG20L2, H2BC5, SOCS1, GATAD2B, RPS12,
FAM174C, PGP, HNRNPH1, EIF4A2, OPA3, DDIT3, PCIF1, TMSB10, KLF2, TFRC, LENG1, AP3M2, RHOB, PGD, BTG2, GLCCI1, SPTAN1, H1-3, CZIB, RPL36, HMGCS1, TIGD5, EEF1D, FASN, H2BC18,
AK2, NGDN, URGCP, UBE2D4, TTBK2, HSP90AB1, RUVBL1, H4C11, TPRN, SRGAP2B, H3C4, RUMY4, MTRFR, PPP3CB, TBC1D10B, MYL11, H4C4, FTH1, OAZ1, H2BC17, H2AC17, POLDIP3, SQSTM1, DDX39A, FUS,
SKA2, PRR11, FRYL, TRA2B, RPL8, SRSF6, CANX, SLC26A2, NXF1, LAPTM4A, BCAS3, ERCC2, WHAMM, FNBP4, H3C2, RGPD2, RGPD1, LIN54, HLA-E, STK40, H3C15, H3C14, SF3B4, CDC25C, DHX9,
POLG, CHD4, CBX8, H3C13, RPL10A, SLC25A42, H3C1, ZNF775, RNF121, LOC100133315, TDRKH, ZMYM5, ATF4, TCERG1, PXMP2, POLE, TTC9C, HNRNPUL2, CD74, NFYC, TRAFD1, JUND, HINT2, ZNF691, TUT1,
HEXIM2, POLE4, SWSAP1, RGS2, DRC9, ZSWIM4, PKNOX1, EEF2, USP42, LOC100287896, LIPT2, GTF2IRD2B, WDR81, SGF29, SFXN5, MTOR, H4C2, PTPN2, NFE2L1, H3C8, PIGO, TYK2, AGPAT1, USP16, TMBIM6,
ANTKMT, ZCWPW1, MEPCE, PGAP2, SPSB3, RNF5, RPL12, LRSAM1, ANAPC15, HBP1, UGP2, SLC1A5, H2BC4, H2AC6, H1-4, H4C8, TEDC1, NUP62, IL4I1, ATF5, DNAJB1, COPZ1, BABAM1, AMD1, CCDC61,
SPRYD3, MICU2, SHC1, PHPT1, DDX49, COPE, H2BC13, H2AC13, CHAF1A, TPCN1, DRC10, C22orf39, RNF13, JUP, RPS3, FAM133B, CDR2, BPGM, SRSF3, CKS1B, UBALD2, TECR, FANCF, GATAD2A, RMI1,
HNRNPK, RPSA, RRBP1, PNPO, PCLAF, NUCLEOLIN, ARID5A, C10orf143, RBM8A, NRL, SGK1, TXNIP, TIMM44, CSRNP2, RABIF, CCNL2, RPS15, RPL41, CFAP410, IFT27, EIF5, CHD6, PPDPF, H2AC21, PTMA,
CREB3L2, C2orf42, DAG1, NCDN, KIAA0319L, CEACAM21, LMAN2, INTS3, PODNL1, DCAF15, DDA1, MTHFD2, ATP5IF1, TMEM60, PHTF2, RNPS1, H2AZ1, NDUFAF3, MYLIP, DALRD3, SLC25A28, ISOC2, RPS28, PABPC1, NDUFA7,
STARD7, SSR3, TPI1, RPS20, SHKBP1, MED11, HERPUD1, RGS1, H2BC14, H2AC14, ZNF774, NTMT1, SMG5, TAF15, DNAJC25-GNG10, DNAJC25, PANK2, ILF2, RPL22L1, ZFAND5, DNAJC9, HGS, ARL16, H1-10, UBAP2,
ZBTB5, SESN2, PXMP4, GAPDH, LAX1, DCUN1D4, LZTR1, HDAC4, STT3B, PCF11, DCAF11, BAZ1B, DCTN4, IMPDH2, FDXR, YWHAQ, PTPA, CRAT, TUBA1C, HSCB, CHEK2, FAM234A, PRR13, INTS5, CNPY3,
HNRNPA2B1, CBX3, LUC7L2, AP2A1, MSTO1, C9orf85, ABHD17B, PAF1, DUSP1, GTPBP8, MTR, MRPL54, APBA3, PLAG1, CHCHD7, C2CD5, RBM15, RFWD3, NANS, ASH2L, RBMX, ATF7-NPFF, ATF7, SLC25A19, GSK3B,
HMGB2, RHPN1, RBM42, ASF1B, PGBD2, NUMB, RAVER1, COPS7B, VPS52, RPS18, FAM111B, HNRNPUL1, UBP1, MAP3K3, JPT2, IER5L, HOMEZ, KIF1B, FBXO5, ASCC1, ANAPC16, IMMT, DDX5, MCUR1, C19orf48P,
ANKRD13D, CLSPN, HIBADH, C12orf57, FAM117A, BRD2, MIS12, DERL2, TCF3, RPS4X, IPO9, TMEM161A, MACO1, FH, PMF1-BGLAP, PMF1, DDX59, XAB2, TGOLN2, PDE6D, KRTAP16-1, HSPA1B, ATAD2B, TCF19, RAB4B,
CCHCR1, ZNF555, TMX2, MED19, PMS2, AIMP2, METTL17, KLF6, RPL28, RPL35A, SMDT1, STX5, NAGK, SLC38A2, SEPHS2, PDHB, NFKBIZ, PCYOX1L, DNAJA1, APTX, NCOA5, WBP1, TICRR, SKP1, PCNT,
C21orf58, PNKD, AAMP, SECISBP2, MCL1, RWDD1, KCTD2, ATP5PD, SNRNP25, POLR3K, GOLPH3L, RPL10, LUC7L, IARS1, HSPA8, NOP53, GOLGB1, HAPSTR1, COQ7, UBE2I, SS18L2, PYCR2, MLH1, EPM2AIP1, CYP20A1,
LENG8, DROSHA, C5orf22, MSMO1, SLC33A1, IP6K1, CKAP5, PPM1B, MTFR2, RPS8, ZNF92, CEP131, ATG9A, ANKZF1, MORC3, H4C16, LOC100289561, RND1, RPS26, DDIT4, RBM4, HSP90B1, TANGO2, OS9, ARMC1,
ZNF428, NOL6, CCNL1, THAP7, TADA2A, ACACA, TTI2, SF3A1, CCDC157, PSMD4, WDR6, RELT, CETN3, XPO5, POLH, VPS26C, PRRC2A, MTMR4, POR, RECQL, GOLT1B, H2BC15, H2AC15, GTPBP6, TBCCD1,
NPM1, GADD45A, FOXK2, EZH2, PMS1, ORMDL1, LMO4, TMEM38A, SMIM7, SNRPF, RBX1, LTN1, SNX15, DIMT1, RPL23, PCNA, MRPL28, BUB3, NF2, HACL1, BTD, GMNN, CDK5RAP3, ARHGAP19, TTC23,
SLC39A1, CREB3L4, RBM6, GRK6, RPL15, NKIRAS1, FDFT1, TSPAN4, POLR2L, WBP2, OSCP1, ZMYM2, ERAP1, ARL17B, ARL17A, PAIP2B, LDHA, RPL7A, MED22, RNF220, TPRA1, MSANTD4, TOB2, SPTLC2, AFF1,
ZC3H12A, CHCHD2, LCMT2, MAPDA, UVRAG, CCNG1, GTPBP1, TUFT1, TAGLN2, SRGAP2C, RUMY2, ATP6V0C, MYH9, NEMP1, DNAJB5, DESI2, RPS6KA5, DGLUCY, CCDC137, NUDT15, ATF3, PRR14, NUFIP2, TOMM40, GPHRB,
DPP3, CFL1, ZCCHC17, SNRNP40, ZNF672, WBP1L, H4C1, NASP, ZKSCAN2, SYNGR2, PPWD1, DDX50, CENPK, PPP1R15B, HEXIM1, SEC31A, SAFB2, SAFB, UNG, PRPF8, SNRPA, ACTMAP, HCLS1, USP48, RPL29,
RAB40C, METTL13, CALM2, RPS3A, FAM53C, RPL31, H2BC7, H2AC7, NICN1, PRRG2, NOSIP, AASDH, HMGN1, SUCO, TMEM183A, SEC22C, AFG3L2, WDCP, CKS2, CDK19, DENND6A, TIMM17A, EXOC4, VDR, PDIA6,
MXD4, ADI1, SNRPD2, QPCTL, TESK2, ANAPC5, NUDT2, KIF24, COG2, CCDC59, SLC25A4, ZBTB20, LAMTOR4, ING3, COQ10A, CD320, MBD3, SRRM1, TXNDC11, AFG2B, NT5C2, GATM, SCAF4, PRPF40A, COPS3,
HES6, ATRIP, NOL11, RALGPS1, MYH10, GTF3C5, ATF7IP, RTN4, RPL11, AMACR, SNAP29, PI4KA, TCP1, MRPL18, CCDC90B, OAT, SDF2L1, KCTD7, DSTYK, CHCHD6, SEH1L, SPC24, ALDH9A1, IMMP1L, ELP4,
TAF4, AHCTF1, PPIF, CENPM, MSH2, RAD54L, INTS6, LRRC37A3, NOTCH2NLC, RELA, CDC6, IRF1, RGS9BP, ANKRD27, RPL38, AARS2, ZFP36L2, FER, UCHL1, RPL36AL, MGAT2, SELENOI, ADGRF3, NEU1, IMP3,
ZSCAN32, ZNF174, SDCBP2, AP5Z1, CCT2, KANSL1, DIAPH3, KLHDC10, SERP1, RPL27, HNRNPR, EIF2A, KHDC4, ATXN2L, RPP38, PRDX1, INPP5B, ZDHHC16, EXOSC1, MED24, WDR1, MYNN, IRF4, PAN2, JARID2,
SRP9, YWHAB, MXD1, SYVN1, SP3, METTL1, GARIN5A, EMC10, EEF1AKMT3, ABCA7, RNF181, LIN37, CDK12, DCAKD, XPO1, NDUFS8, LRRC28, DAPK3, RPL37A, CLTC, RAB8A, H4C9, ORC2, RPLP2, ING5,
H2AC4, RPL36A-HNRNPH2, RPL36A, BTK, RRM2, GART, SOD2, ACAT2, HLTF, UQCC5, THAP9, SIRT2, SENP5, NFKBIB, CLTA, TMEM9, TNIP2, ETV5, DDX3X, TRIM25, TPM3, KMT2E, SSNA1, MTRES1, ANAPC2,
EIF3F, MRPS33, KAT5, MOSPD3, KDM4C, DUSP5, GCDH, FBXO8, CEP44, BLM, HSD17B12, TBC1D22A, INO80C, PNN, WAC, ARF4, MARCHF6, TIMP2, DDX60, TAF1D, BKGD, VAMP4, RNF34, USP1, H3-3A,
SLC20A1, LRRC45, CENPX, SDE2, EHBP1, ZDHHC5, TIPARP, TMEM62, VPS26B, NCAPD3, RPL13, ZC3H6, RPL5, AMN1, CALM1, RFC4, CLK1, ZNF430, TMEM168, PDP2, IL6ST, FICD, UBE2T, MTRNR2L9, GHITM

Factor: IRF3 (interferon regulatory factor 3)
